Organism: Drosophila melanogaster
Source: Alliance of Genome Resources curated wild-type expression

Genes expressed here (3):
- Gr64e (Gustatory receptor 64e): (adult stage, in situ reporter) PMID:22057190
- Gr2a (Gustatory receptor 2a): (adult stage, in situ reporter) PMID:15210117
- Met (Methoprene-tolerant): (adult stage, in situ reporter) PMID:28522854

Structure: adult pharyngeal nerve
The pharyngeal nerve of the adult brain is 7um thick and contains axons connecting with the lower, anterior half of the adult head capsule including sensory organs along the esophagus (Ito et al., 2014). It fuses with the accessory pharyngeal nerve at its exit from the gnathal ganglion, probably from the mandibular neuromere (Ito et al., 2014). After branching to the cibarial sense organ, it loops beneath cibarial muscle 9 near the cibarial-esophageal junction to anastomose medially with the stomodeal nerve and the contralateral pharyngeal nerve. From the region of these anastomoses a single median nerve extends ventrally and gives a number of branches to the dilator muscle of the cibarial pump (Miller, 1950).
Identifier: FBbt:00004021
Synonyms: dorsal proboscis nerve; PhN; PhyNv
Parent terms: is a subesophageal nerve; part of adult head; part of adult peripheral nervous system
